purine nucleobase biosynthetic process
Candidozyma auris, Gene Ontology annotations

The chemical reactions and pathways resulting in the formation of purine nucleobases, one of the two classes of nitrogen-containing ring compounds found in DNA and RNA, which include adenine and guanine.

Identifier: GO:0009113
Synonyms: purine base anabolism; purine base biosynthesis; purine base biosynthetic process; purine base formation; purine base synthesis
Parent terms: is a purine nucleobase metabolic process; is a nucleobase biosynthetic process; is a purine-containing compound biosynthetic process
Child terms with annotated genes: purine nucleobase salvage (1); adenine biosynthetic process (3)
Aspect: biological process
Evidence codes: IEA electronic annotation

Genes annotated directly: acts upstream of or within, IEA (5):
B9J08_002290, B9J08_005123, CJI97_001833, B9J08_001606, CJI97_001704

Further genes annotated to more specific terms (3):
B9J08_002994, MET6, CJI97_003933
